mc1
Caenorhabditis elegans, WormBase anatomy annotations

marginal cell, type 1.

Identifier: WBbt:0003709
Parent terms: is a marginal cell; part of metacorpus
Child terms with annotated genes: mc1V (301); mc1DR (301); mc1DL (301)

Genes expressed here (15):
- ooc-5 (Torsin-like protein): WBPaper00044287
- gpa-16 (Guanine nucleotide-binding protein alpha-16 subunit): WBPaper00061589
- ilys-1 (lysozyme): WBPaper00049981
- eat-5 (Innexin eat-5): WBPaper00034741
- cdh-10 (Cadherin domain-containing protein): WBPaper00005281
- ten-1 (EGF-like domain-containing protein;Teneurin-1;Tox-GHH domain-containing protein): WBPaper00036313
- smoc-1 (Thyroglobulin type-1 domain-containing protein): WBPaper00055882
- C32F10.8 (alanine transaminase): WBPaper00061589
- pezo-1 (Piezo-type mechanosensitive ion channel component 1): WBPaper00062438
- gly-11 (Putative polypeptide N-acetylgalactosaminyltransferase 11): WBPaper00044287
- lam-3 (Laminin subunit alpha lam-3): WBPaper00006014
- inx-10 (Innexin;Innexin-10): WBPaper00034741
- smf-2 (NRAMP-like transporter smf-2): WBPaper00035485
- inx-9 (Innexin): WBPaper00034741
- pax-1 (Paired box protein 1 homolog): WBPaper00044190

Further genes annotated to more specific terms (297):
aaim-1, aat-1, acd-5, agr-1, ajm-1, apr-1, B0302.5, B0303.7, bath-10, C04A2.15, C05A9.2, C05G5.5, C06B8.7, C10B5.3, C14B1.2, C14B9.2, C18B10.6, C23H3.9, C30G12.1, C34B2.11, C45B11.6, C47D12.4, C53B7.3, C53C11.2, C53C11.5,
C54E4.4, cars-1, cdh-5, cdh-8, ceh-2, ceh-34, ceh-45, ceh-53, cest-17, cest-35.1, chts-1, ckb-2, ckb-4, cnp-2, crld-1, crp-1, ctg-2, cyp-33E2, D1022.4, D2005.6, dao-6, ddr-2, decr-1.2, dhc-1, dhs-16,
dhs-25, dnj-24, dnj-27, dsl-7, dve-1, egl-18, elo-6, enpl-1, eps-8, ergi-1, eya-1, eyg-1, F01F1.15, F07C3.9, F07H5.13, F08C6.5, F09B12.7, F09E10.6, F11E6.8, F13A2.1, F14B4.1, F16F9.1, F17A9.4, F22F4.9, F26E4.7,
F26F12.4, F26F2.8, F28B4.4, F28F5.6, F30H5.3, F33G12.6, F35H10.10, F41C3.8, F43C11.10, F43G6.16, F47G9.4, F49E10.2, F52E4.5, F52F10.2, F53A10.2, F53B3.3, F55A11.1, F56A8.9, F56C9.8, F56D2.2, F56D2.3, F57B1.6, F59B10.3, F59D12.2, fbxb-91,
fbxc-25, fbxc-38, fkh-6, fre-1, frm-2, gadr-3, gfi-2, gldi-7, gly-5, gpa-4, gpn-1, gsr-1, gst-3, H14N18.4, ham-2, hgap-2, hsp-17, hsp-3, hum-2, hyl-1, igcm-1, igcm-3, igcm-4, ina-1, inx-3,
inx-6, itm-2, K01C8.2, K02E10.6, K03A11.6, K04G2.12, K06A4.7, K10D3.4, K10H10.12, K11G12.6, K11H12.5, kal-1, kin-33, kin-36, kpc-1, let-413, let-522, lgc-11, lgc-27, lgx-1, lhfp-4, lron-1, lrpc-1, M01H9.2, M03D4.4,
M04C9.3, M04D5.3, M110.10, M153.5, magu-2, mam-1, mig-13, miga-1, nas-33, nas-6, ncam-1, ncr-1, nfki-1, nhr-129, nhr-130, nhr-131, nhr-168, nhr-173, nhr-182, nhr-186, nhr-194, nhr-201, nhr-203, nhr-206, nhr-35,
nhr-44, nhr-66, nmgp-1, npr-41, nrfl-1, nspb-11, nspg-1, nspg-5, nsph-1.2, ntl-2.2, par-3, pdi-1, pdi-6, peb-1, pes-4, pha-4, phg-1, pitr-6, plpr-1, pqn-73, prmn-1, ptr-19, R01E6.2, R05D7.7, R05H5.7,
R07B1.9, R09D1.12, R09E10.5, rabr-1, ret-1, rfip-2, rfk-1, rhgf-3, rsf-1, scd-1, sec-16A.1, sec-61.A, sec-61.B, sec-61.G, sec-62, slc-30A5, sma-5, smp-1, sph-1, spi-1, spig-16, spin-2, spp-22, sptl-2, src-2,
srdf-2.2, srh-141, srlf-27, srlf-35, sssh-1, str-173, sulp-3, sup-37, T02E9.5, T03F7.7, T09B4.4, T12E12.6, T12G3.4, T14G8.3, T16G12.8, T21G5.1, T22A3.6, T22C1.11, T24F1.7, T27F6.6, T28C6.3, tag-272, tbc-3, tig-2, tns-1,
tram-1, trap-1, trap-3, trap-4, trhr-1, tsn-1, tsp-16, ttr-54, ttx-1, txt-12, ugt-57, vacl-14, vav-1, vpat-1, W01C8.5, W01C9.1, W05B2.2, Y17G9A.4, Y34B4A.4, Y37E11AM.3, Y43E12A.2, Y45F10D.2, Y46G5A.7, Y46G5A.8, Y47G6A.32,
Y49A3A.4, Y51H7C.10, Y57G11B.2, Y59C2A.2, Y61A9LA.7, Y65A5A.1, Y66D12A.24, Y67D8C.9, Y70C5C.1, Y73F4A.2, Y9D1A.2, ZC443.4, zig-4, ZK131.11, ZK262.2, ZK265.7, ZK742.4, ZK836.3, ZK863.8, ZK899.2, zmp-2, ztf-16
